# GO0060317 cardiac epithelial to mesenchymal transition

Organism: Homo sapiens
Source: miEAA, miRWalk GO mature

microRNAs (32):
hsa-miR-181a-5p hsa-miR-93-3p hsa-miR-27b-3p hsa-miR-30a-5p hsa-miR-335-5p hsa-miR-124-3p hsa-miR-326 hsa-miR-30b-5p hsa-miR-34a-5p hsa-miR-24-3p hsa-miR-18a-5p hsa-miR-33a-5p hsa-miR-30c-5p hsa-miR-141-3p hsa-miR-21-5p hsa-miR-101-3p hsa-miR-320a-3p hsa-miR-26b-5p hsa-miR-34c-5p hsa-miR-16-5p hsa-miR-132-3p hsa-miR-10b-5p hsa-miR-128-3p hsa-miR-375-3p hsa-miR-193b-3p
hsa-miR-183-5p hsa-miR-34b-3p hsa-miR-144-3p hsa-miR-148b-3p hsa-miR-449a hsa-miR-23b-3p hsa-miR-129-5p
